pocket
Homo sapiens, Harmonizome dataset GeneRIF Biological Term Annotations

Set type: biological term
Association: gene-biological term associations from literature-supported statements describing functions of genes
Measurement: association by literature curation

Genes (243):
TFAP2A, AGO2, CCR5, CASP7, HNF4A, COPS5, MTA1, MAP2K1, HLA-DRB3, SLC6A3, NR1H3, MALT1, TNKS2, MAP2, MMP7, CYB5R4, DRD3, GRM3, CASP1, BRD2, POLB, AKR1B1, VDR, LNPEP, RHO,
TP53, LCMT1, APP, CXCR4, ARHGDIA, NCBP1, ZFPM1, RBPJ, ERAP2, F10, TJP1, CCNK, NPC2, RBBP4, TRG, HLA-A, CFTR, ABCG2, NPC1, PPARG, ARL6IP1, MDC1, HSD11B2, GRM2, EIF3J,
LY96, ADORA2A, GPR55, HLA-DRA, STARD5, CA1, OPRK1, SLC1A1, MDM4, TAS2R1, CD1D, FSHR, GPR17, CREG1, MRPS18B, ADH5, CDH1, TPX2, CHRM2, PGAM5, SIRT6, HSP90AA1, UNC119, WDR5, CTBP1,
DBI, APTX, HLA-DRB1, PDK3, SAMHD1, TRPM6, MEF2A, UBD, MRFAP1, SMYD3, MAPK14, GM2A, RAF1, BCL2L1, PLA2G2A, PEBP1, S1PR1, MMP26, GSTA1, APOBEC3C, CASP3, CCND1, HMOX1, LRRK2, ACE,
SCML2, MPG, H3-4, FOLH1, CD14, PPY, PON1, TFAP4, F9, PHF1, NEIL1, RB1, DICER1, SLC6A4, TNKS, TRD, LYZ, SLC24A2, CASR, CHRM1, STARD6, TPPP, EIF4E, HTRA2, PPARD,
ATP1A1, TPSAB1, MET, KDM1A, CSK, CTNNB1, FGF2, IL33, CD38, PTPN1, TGS1, KEAP1, HLA-DPB1, CNR1, YWHAZ, GFPT1, CDK5, THBD, GRM4, CLCN1, TLR4, BRCA1, TPI1, TTPA, NGB,
E2F1, BRAF, JUN, ERCC1, PRKACA, AR, FASN, ABL1, RCOR1, ABCB1, PPARA, RSAD2, MMP2, CDKN1B, HBB, CD36, DDB2, AHSP, VHL, PPIA, MC5R, ALDH1A1, NR5A1, AGTR1, HBA1,
ERAP1, GABRR1, PI4K2A, PDK4, ALB, F5, RAB4A, PAPOLG, NR3C1, PTGS1, MCPH1, F7, ESR2, NPC1L1, GRIK2, EGFR, PRPS1, HMGB1, ALDH2, APOBEC3G, CRP, DLG4, GRIN2A, MMP3, FIBCD1,
SMARCA5, EIF3B, HIF1AN, SLC46A1, ERCC4, SMURF2, GJA1, CHEK1, APOB, PTGIR, IL1B, CMA1, MIF, DDX39B, F2, MAP2K6, GABRB2, RBL2, TMPRSS11E, CBLL1, NEWENTRY, STARD4, L1CAM, NPY4R, MORF4L1,
AURKA, ATF4, CBL, RAMP1, FECH, RORC, IGHE, BDKRB1, TMPO, LARS1, SLC6A1, PIN1, CDC25A, LAP3, POLL, CHEK2, STAR, TG
